regulation of cardioblast proliferation
Homo sapiens, Gene Ontology annotations

Any process that modulates the frequency, rate or extent of cardioblast proliferation. A cardioblast is a cardiac precursor cell. It is a cell that has been committed to a cardiac fate, but will undergo more cell division rather than terminally differentiating.

Identifier: GO:0003264
Parent terms: is a regulation of cell proliferation involved in heart morphogenesis
Regulates: regulates cardioblast proliferation
Child terms with annotated genes: regulation of secondary heart field cardioblast proliferation (1); negative regulation of cardioblast proliferation (1); positive regulation of cardioblast proliferation (1)
Aspect: biological process
Evidence codes: IEA electronic annotation

Genes annotated directly (1):
- NOTCH1 (notch receptor 1): involved in, IEA

Further genes annotated to more specific terms (3):
- HAND2 (heart and neural crest derivatives expressed 2)
- MIR20A (microRNA 20a)
- PIM1 (Pim-1 proto-oncogene, serine/threonine kinase)
